# EDC3

Organism: Homo sapiens
Source: miEAA, miRTarBase mature

microRNAs (26):
- hsa-miR-22-3p
- hsa-miR-615-3p
- hsa-miR-1197
- hsa-miR-15a-5p
- hsa-miR-30b-5p
- hsa-miR-99b-5p
- hsa-miR-29c-3p
- hsa-miR-30c-5p
- hsa-miR-320a-3p
- hsa-miR-103a-3p
- hsa-miR-30a-5p
- hsa-miR-15b-5p
- hsa-miR-195-5p
- hsa-miR-324-5p
- hsa-miR-4733-3p
- hsa-miR-30d-5p
- hsa-miR-29a-3p
- hsa-miR-29b-3p
- hsa-miR-16-5p
- hsa-miR-31-5p
- hsa-miR-361-5p
- hsa-miR-744-5p
- hsa-miR-4433b-3p
- hsa-miR-3135a
- hsa-miR-30e-5p
- hsa-miR-320c
